Organism: Mus musculus
Source: TFLink, small- and large-scale evidence (part 1 of 3)

Targets (8202):
Bsn, Adgrg6, Aifm3, Dzip1l, Ppp2cb, Ei24, Entr1, Anxa2, Zmat3, Zfp422, Kdm1a, Cchcr1, Spint1, Gm21738, Sp9, Topbp1, Msi2, Tusc3, Cdh24, Syndig1l, Dlx6, Tubb6, Taf3, Sema4f, Abce1,
Chrne, Dync2li1, Celf1, Tchp, Ereg, Ucn, Cdyl2, Ube2q1, Phtf2, Fkbp7, Dnaja2, Usp25, Fars2, Ppfia1, Slc6a16, Gon7, Rsrc1, Tamalin, Snx14, Rbm26, Wscd1, Slc25a5, Lamtor1, Taf12, Sox4,
Tssk6, Socs3, Kdelr2, Gm28051, Large1, Rnf25, Fastk, Timeless, Atox1, Cnot7, Rap1gap, Rhbdf2, Shld1, Evc2, Wfdc3, Depdc7, Cdca8, Klk8, Gtf2h5, P4hb, Gna12, Tmf1, Hps6, Zfp82, Mllt6,
Mfsd12, Ccdc160, Rnase4, Ephb3, Rilp, Gle1, Bcr, Cabyr, Cldn18, Parp4, Smpd5, Cdnf, Med25, Rnf212, Hps5, Hdac4, Med1, Lzts2, Bicdl1, Zfp217, Mars2, Snhg11, Lpar3, Plekhh1, Map2k5,
Lsp1, Mrps35, D430041D05Rik, Tmem131l, Bhlhe41, Tsc22d2, Spata31e2, Alad, Ptrh1, Dhx33, Psmb7, Hjurp, Tyms, Tmprss13, Sec62, Wdr45, Uba6, Acot9, Mroh8, Ptpru, Ank, Fndc3a, Fam168b, Rmdn3, Pkdrej,
Pdss1, Dnmbp, Tmem139, Spdl1, Fcna, Yars2, Trmt112, Rasal1, Slc9a3, Ggcx, Acss2, Cpsf4, Mtfr1, Cpne1, Spo11, Cdk18, Nqo1, Nabp1, Pik3c2b, Ang, Pdia3, Zfp879, Zbtb37, Gtpbp4, Eif2b4,
Mrps15, Dazap1, Napb, Oxr1, Extl3, Gm9925, Asap1, Psme4, Gpx1, Efna1, Ache, Itgb1bp1, Acads, Arf3, Peli1, Coxfa4l3, Rnd2, Preb, Cbr3, Rad54b, Morc3, Fam110a, Doc2b, Bap1, Atrx,
Usp40, Rbx1, Slc4a11, Bfar, Stim1, Ints13, Ankrd39, Zfpm2, Etv6, Desi1, Atg12, Dynll2, Irak1, Rln1, Ddx31, Zic4, Smc1b, Pnkp, Wnt6, Resf1, Nicol1, Hid1, Mnmip1, Nfkbie, Fdxr,
Hmga2, Hras, Ptch1, Neu3, Nup153, Dusp7, Eef2k, Zfp276, Zfp287, Scyl2, Zfp536, Cdh18, Rif1, Nrk, Ikzf3, Mtf1, Zfp146, Plekho1, Stat5a, Snx4, Slc12a4, Plod1, Pbp2, Mapkapk5, Wrn,
Rhpn1, Xntrpc, Cul4b, Anapc4, Ltbp4, Gipc3, Tor1aip2, Lrp3, Mrto4, Qrich1, Kcnip2, Ctnnbip1, Sh2b3, Zkscan8, Pwwp3b, Dipk1a, Mtrr, Stt3b, Ssmem1, Axin2, Rsrp1, Pxn, Rab3il1, Trbv19, Zranb3,
Ism2, Hspa8, Repin1, Kansl3, Pigq, 4933428G20Rik, Plcxd2, Ralgps2, Anapc13, Eif3b, Dgat1, Nsun6, Mtmr12, Cks2, Sav1, Hdac5, Rtn2, Skic8, Cib1, Acvr1, Zbtb1, Cnr1, Cfap263, Nudt19, Spcs2,
Pin1, Tmbim4, Dux, Xrcc4, Clxn, Gde1, Fut10, Cdk6, Palm, Pcdh1, Sat1, Babam1, Tmem192, Itga4, Rassf5, Gga3, Hcfc2, Rcan1, Serpini1, Tspan4, Mgrn1, Cdk8, C2cd2l, Patj, Zpbp2,
Cbx2, Nsfl1c, Timm23, Onecut1, Mak16, Raph1, Usp21, Chid1, Agps, Rad54l2, Klhl35, Tmsb4x, Sptan1, Polk, Gucd1, Vdac1, Uros, Ep400, Klc3, Hcn2, Ahctf1, Inpp5k, Tstd2, Gpr165, Rpf1,
Uchl4, Cd276, Recql4, Col1a1, Srgap2, Mrpl58, Polr3g, Nup54, Psmd1, Tor1aip1, Cep250, Ccni, Zkscan17, Caln1, Pkp4, Ncam1, Tm9sf1, Ppp1r42, Aacs, Pdzd4, Diaph3, Acot7, H1f10, Ptcd1, Angptl2,
Flvcr1, Ctnna2, Ctsd, Dynll1, Il1rapl2, Stk26, Lag3, Cep19, Lrrc47, Lyset, Trappc14, Pdgfra, Gm5617, Eif3m, Secisbp2, Tmprss12, Sh3bp1, Fem1b, Sdk1, Vmn1r4, Bmp7, Zranb1, Xbp1, Ankrd50, Elf4,
Cdc42bpa, Wbp4, Mamdc4, Rab21, Inpp5f, Usp43, Edem2, Pex16, Atp5pf, Lmbrd2, Shq1, Nap1l4, Usp8, Cog3, Cbfa2t3, Mrpl52, Agpat3, Ube2j1, Erlin1, Coxfa4, Fermt1, Ppp1r2, Naa12, Slitrk4, Eif4b,
Ube2m, Pom121, Tdp1, Ift140, Srm, Proser3, Chd1l, Slc39a9, Parn, Gar1, Tshr, Gemin5, Nectin3, Prrc1, Gemin4, Gpbp1l1, Csrp1, Brk1, Entpd8, Rasl10b, Myo18a, Isl2, 4930408O17Rik, Bcl3, Ptger3,
Zyg11a, Zmynd8, Dennd5a, Slc29a4, Gdnf, Slc9a1, Dcaf15, Rpl34, Prpf40a, Htr1b, Lclat1, Cd2ap, Cggbp1, Sin3b, Cdk12, Lmnb2, Deptor, Midn, Des, Calr3, Timm50, Gba2, Hp1bp3, Xpo7, Prep,
Dhx30, Gm3336, Rnf181, Fbxo46, Caprin1, Fbxo21, Nbl1, Zbtb22, Mt2, Tmcc2, Prkar2a, Gpx7, Rnf31, Ap4b1, Twnk, Zfp866, Dnajc1, Chd7, Tesk1, Nomo1, Zcrb1, Luc7l3, Bmp8a, Atp5pd, Ecel1,
Sfxn1, Sema6a, Trim59, N4bp2, Plet1, Tmem120b, Stau1, Spast, Chd8, Tex10, Hyal3, S100a6, Pmpca, Sbno1, Ltv1, Galnt11, Krtcap3, Ppil4, Vax1, Acsl3, Slc38a8, Smarca5, S100a16, Znrf2, U2af1,
Pole2, Lrfn4, Hilpda, Scaf8, S1pr3, Cerk, Ccnjl, Tnpo1, Phf13, Afg1l, Fam90a1b, Anapc16, Zc2hc1a, Gins1, Trpt1, Sfxn5, Tent4a, Psmb3, Prss16, Mtcl2, Vax2, Fbxl7, Api5, Spopl, Nfu1,
Eif2b3, Phka1, Tiparp, Setdb2, Sod1, Zbtb7b, Zfp462, E2f5, Add3, Wfdc2, Umad1, Ccdc71, Il17rb, Morn1, Pus10, Tob1, Nek6, Sbf2, Trabd, Sgsm1, Tcf7, Ppfibp1, Tc2n, Adora2b, Sdhaf2,
Haus8, Hccs, Zfp397, Gm5089, Epo, Nit1, Dlg3, Socs2, Trmt44, Nrbp1, Glo1, Ctf1, Lin54, Otud5, Spry1, Polr2h, Steap2, Sec14l2, Mab21l1, Ppargc1b, Ccdc186, Sugct, Phkb, Rufy1, Cenpa,
Dact2, Hace1, Tmem87b, Mgat4b, Blmh, Vhl, Snx13, Ndfip1, Nudcd1, Chp1, Pfkfb3, Luzp1, Shkbp1, Lrp6, Dhrs7, Bnipl, Atp2b1, Swsap1, Kiz, Pabpc2, Asgr1, Anks1b, Hfm1, Tirap, Per3,
Nudt3, Igfbp7, Col27a1, Prelid3b, Mapk14, Slc30a7, Aktip, Cyb5b, Slc41a2, Pold1, 4933430I17Rik, Fam217b, Stkld1, Sh3gl3, Wwc2, Hexim1, Ikbkg, Psma5, Ccna1, Myg1, Hs3st3a1, Sae1, Adam9, Mylip, Ier5l,
Snrpg, Disp2, Zbtb16, Tmem266, Pcdh7, Gxylt1, Kcnb1, Tubg1, Pnpla8, Wdr11, Tbl1xr1, Pitx2, Patz1, Tdp2, Mas1, Zfp24, Slc6a15, Rala, Ak6, Slc45a1, Fam193b, Lama1, Zfp777, Crot, Elovl4,
Slc11a2, Cldn34c1, Acad9, Gm10699, Col16a1, Psmb8, Dnajc3, Vangl1, Unc13a, Gm9955, Prrt2, Ca2, Fam72a, Trmt1, Adam23, Taf1c, Hs6st2, Cdk14, Rnf152, Npl, Zfp532, Pum3, Sephs2, Hsd17b4, Mfsd2a,
Slc10a4, Crmp1, Skor1, Knstrn, Ndufv1, Glrx2, Ribc2, Lhx9, Ppa2, Chaf1a, Tmed5, Ippk, Tnik, Zdhhc16, Ccdc9, Ifnar2, Pycr2, Tulp4, Abhd14b, Fgfr4, Tspan11, Cdca3, Noxo1, Ighv5-9, Shisa3,
Or6c76, Crebl2, Pros1, Aatk, Rnf7l, Gm11992, Aloxe3, Fbxl3, Zfp322a, Il10rb, Diablo, H1f3, Fgf5, Rapgef6, Neurog3, Ubxn1, St8sia6, Hmbs, Dapp1, Trpm2, Ficd, Arhgef39, Tmem217, Nhlrc3, Tfip11,
Pkd2l1, Cenpv, Epc1, Mroh1, Gdpd5, Sfswap, Spin1, Vangl2, Cabp2, Mcts2, Arhgap23, Dus2, Mblac2, Racgap1, Crebzf, Rnf166, Slc2a6, Chic1, Myrip, Reep2, Atl1, Als2, Nudt22, Cfap119, Abcf3,
Snrpa, Ist1, Brsk1, Spatc1, Slc40a1, Ca10, Krt81, Nup50, Mthfd1l, Nol8, Slurp1, Ranbp9, Slx4, Zfp219, Hps4, Cds1, Pex11g, Smchd1, Pomt1, Clstn3, Cfap157, Abcg1, Dscam, Ppat, Calhm2,
Map4k5, D930020B18Rik, Adcy9, Coa6, Ttll3, Basp1, Or6d12, Sh3rf1, Utp3, Cby1, Btaf1, Mcee, Nebl, Ppp1r8, Atad2b, Tax1bp1, Trim15, Or8k21, Atp8b4, Itga8, Gchfr, Ramp1, Taar7e, Triobp, Gm49486,
Tcaf1, Nphp1, Ilkap, Mob3c, Arid4a, Kidins220, Trim24, Uvssa, Septin11, Srgap1, Mcm8, Plekha1, Arap1, Sephs1, Sycp1, Slc30a3, Ythdf3, Msmo1, Alas1, Tpp2, Spats2l, Trp53inp1, Arpin, Npcd, Susd3,
Atp6v1g2, Rab11fip1, Gprin3, Srsf9, Piezo1, Foxr1, Snx30, Sbsn, Egfem1, Sumo3, Zbtb26, Rab43, Arap2, Tmc7, Tmem68, Uba2, Timcc, Rhbdd3, Pbk, Mad1l1, Gm5447, Mfn2, Tmem209, Usf2, Tmem167,
Dner, Svil, Adipor1, Fgfr2, Podnl1, Dcbld2, A930004D18Rik, Arv1, Elavl1, Setx, Zfp280d, Ago4, Pcdhgc3, Cdh1, Pofut1, Dnah9, Rabl6, Snapin, Rwdd1, Diaph2, Zbtb7c, Pdcd2, Trnau1ap, Efr3a, Hspa4l,
Ddx21, Dnajb2, Ubox5, Micu1, Camk2n2, Fzd3, Tgs1, Dnajb5, Sh2d4a, Celf2, Amer1, Ptov1, Gem, Yaf2, Tbx2, Eif5, Lpin3, Ifrd2, Snx12, Tpr, Sgta, Glipr2, Rreb1, Gipc1, Nudt17,
Il7, Triap1, Kmt2a, Epm2aip1, Sh3rf3, Slc1a1, Igsf10, Noc4l, Pde8a, Tbc1d16, Zbtb33, Cirsr, Adgrf3, Chrac1, Zfp628, Klhl25, Stx2, Fam32a, Ubtd2, Scarb1, Tigd2, Nipsnap3b, Etfb, Gm5475, Nkx2-2,
Nsd2, Ufl1, Sh3bp4, Acss1, Mtbp, Sh3bp5l, Tsks, Rbfox2, Rnf167, Lzic, Tor3a, Trim23, Or8k3, Papola, Golt1b, Vars1, Bnip5, Tmem201, Piwil4, Vipas39, Shank3, Osbpl6, Raf1, Unc5d, 4930519G04Rik,
Cldn20, Romo1, Krt18, Strn4, Snip1, Aff2, Ap5s1, Anp32e, Eif1a, Jpt2, Atp13a3, Adam15, Pot1a, Fbxl17, Prmt9, Txlna, Fdxacb1, Osbpl8, Fbxw2, Zfp750, Ankrd16, Cyc1, Rpap3, Flna, Wdr74,
Selenos, Chst15, Klf7, Tbl1x, Alkal2, Hnrnpa3, Rgmb, Oaz1, Emc7, Tipin, Aurkaip1, Clk2, Anapc2, Negr1, Ints5, Drc10, Cnbd2, Txnrd2, Armc8, Ccno, Usp31, Pals2, 1810049J17Rik, Smg7, Slc50a1,
Cgas, Trim47, Usp11, B3gnt7, Susd2, Dipk2a, Zfp787, Foxo6, Pld2, Rabepk, Otud6a, Adam17, Eif2a, Ap2a2, Zfp12, Arnt, Prss48, Pno1, Odr4, Ash2l, Rps15, Becn1, Rab11fip4, Slc34a2, Ints7,
Arhgef28, Hs3st5, Rnf103, Maml1, Pxk, Mbtps1, Ercc5, Scamp5, Tigd3, Ubxn2a, Mttp, Ung, Txnl1, Akap10, Zc3h14, Atg9b, Adgrv1, Bmpr2, Kdm5b, Erfe, Nasp, Nav2, Nup188, Inhba, Commd3,
Ttc19, Usp42, Bola3, Ctsl, Map1lc3b, Crygn, Rdh10, Lgi4, Itpripl1, Adcyap1r1, Mapkapk3, Lpar2, Ldb1, Eef1d, Prdm4, Coro1a, Pcp4l1, Micu2, Ciao1, Ccna2, Olfm3, Pygb, Gbp4, Srd5a3, Rnaseh2c,
Numa1, Tpmt, Bend3, Filip1l, Clec2l, Tmem263, Msc, Nosip, 4930455H04Rik, Tbc1d30, Zkscan16, Ssbp4, Lhx1, Zdbf2, Ndufaf8, Exd1, Bzw1, Efcab14, Calm1, Smad9, Uqcrq, Bcl7c, Cyb5r4, Sf3a1, Ykt6,
Slc60a1, Hinfp, Pde1b, Natd1, Cdc34, Cinp, Zdhhc3, Ccdc90b, Plxdc2, Ppp6r1, Dctd, Lcor, Fam131c, Nab2, Rab11fip3, Pigh, Gls, Isl1, Nop56, Adamts7, Morc4, Nelfa, Sgca, Tlcd1, Pofut2,
Acvrl1, Galnt1, Kcne3, Dhrs1, Arpp19, Lrrc24, Barhl2, Adgrl3, Vma21, Khdrbs1, Kdelr1, Bambi, Plekha8, Shmt1, Hs1bp3, Usp6nl, Plbd1, Tbc1d20, Bub1, Acp3, Ppm1b, Pigc, Vac14, Rbm24, Ociad2,
Inppl1, Gsto2, Sec61a2, Tmem33, Sft2d2, Grhl2, Pabir2, Rps19bp1, Ankrd34b, Snx5, Dram1, Eid2b, Gabbr1, Reln, Sdhaf4, Hmx1, Mafb, Wnt5a, Zbtb41, Itm2b, Elk3, Pdzrn3, Dcun1d4, Aven, Rfxap,
Fosb, Mrtfa, Lap3, Rab15, Asic1, Tmem150a, Vstm2a, Fcf1, Dyrk1a, Tgfbr3, Rnf220, Htatsf1, N4bp3, Gpr37l1, Fez2, Coq8b, Rragb, Tradd, Ndufa13, Nrdc, Gsg1l, Agrn, Dolk, Cenatac, Tars2,
Tstd3, Tsc22d1, Sec31b, Crk, Atp8a2, Peg12, Pip5kl1, Tle6, Nkx2-3, Ccdc47, Strip2, Fpgs, Wbp1, Usp29, Hoxa10, Gatb, Cited1, Slc43a2, Vps51, Endov, Tlk2, Proser2, Grin2c, Rnf26, Alkbh7,
Slc25a32, Haspin, Mix23, Ltbp1, Tmsb10, Vps52, Osbpl10, Col13a1, Timm44, A230052G05Rik, Pex7, Ube2s, Lhpp, Fam227a, Ttll13, Snai3, Apoc3, Col4a4, Bcl9l, Tmem237, Poc1a, Hnf1a, Ccdc184, Pfas, Shc2,
Pitpnb, Cgnl1, Adcy8, Nus1, Csnk2a2, Eif4enif1, Slc61a1, Sms, Tmem44, Sdk2, Marchf10, Mastl, Caprin2, Atxn7l1, Gpr153, Tcea2, Lrp5, Zc3h12a, Osr2, Brdt, Rab24, Picalm, Arfrp1, Atraid, Eif2ak1,
Thap12, Prc1, Cdc16, Casd1, Tlcd3a, Dcp1b, Nup88, Selenow, Aimp1, Pcgf2, Lage3, Nhsl1, Mrps18b, Bcl11b, Atp5mj, Speg, Cnnm3, Slc35g1, Dhx9, Gabpb1, Ptbp2, Tango6, Asb6, Zfp652, St3gal3,
Golga7, Mertk, Supt7l, Gclc, Il3ra, Actb, Cnih2, Pdp1, Ighv6-7, Gemin8, Yjefn3, Ngef, Exoc5, Prnd, Cox17, Dip2b, Mms19, Slc38a7, D1Pas1, Supt16, Lonrf3, Nsun3, St8sia1, Hmgcs1, Cry1,
Jmjd4, Znrf3, Wdr77, Rpl23a, Asphd1, Ube2q2, Krtcap2, Lef1, Nipal2, Csgalnact1, Mob1b, Ascl4, Arfgap3, Stag3, Xrcc1, Dgki, Gdpd3, Dnai2, Ddb1, Paxip1, Emc8, Insyn1, Map1lc3a, Trim7, Tmco1,
Atrip, Pcnx1, Rnf26rt, Iba57, Inka2, Crlf3, Ryr3, Camkmt, Fndc4, Myl12b, Taf6l, Mrps27, Tle3, Shroom1, Grid2, Fbl, Moap1, Fhip1b, Ylpm1, Fip1l1, Snrpb, Smarcd2, Elmod2, Ska3, Mfap3l,
Ndufs3, Cct3, Ddr1, Gpr107, Jarid2, Nlk, Tns4, Plac8, Gpcpd1, Fbxl2, Spata3, Polg, Eef1akmt3, Pdlim7, Psph, Commd7, Ddx4, Galr3, Ccdc59, Idnk, Rbmxl1, Lrsam1, Shd, Icosl, Gorasp1,
Elovl2, St6gal1, Stard13, Usp2, Paox, Thumpd2, Marveld3, Kpna1, Cisd3, Nfic, Eva1a, Cdh7, Ptprd, Ece1, Arrdc4, Fam53c, Hspd1, Axl, Zfp280c, Snupn, Pecr, Klhl15, Srcap, Mknk1, Sertad1,
Ptprt, Kcnj4, Dctn1, Fam135b, Pank3, Tfg, Arhgap6, Gm10941, Trex1, Nkain3, Cnga1, Crls1, Rev1, Gm28308, Colec12, Tst, Spindoc, Fgf9, Otulinl, Uba1, Slc60a2a, Nsf, Sec63, Btbd10, Tent5a,
Mrrf, Chpt1, Iqsec3, Atp8b1, Dpm1, Mapk4, Tpsg1, Chadl, Cmas, Ubr4, Adrm1, Septin9, Riox1, Cnot11, Sidt2, Inpp5e, Ak9, Thbs3, Hs3st2, Cpne8, Chd2, Atoh8, Ncaph, En1, Capns1,
Zfp51, Pask, Trim36, St6galnac2, Gpatch2, Mvd, Rnmt, Scube1, Spata2l, Exosc7, Vcan, Marveld2, Tango2, Eif4e2, Srpk2, Mrm1, Xcr1, Stac, Prpf39, Pwwp2a, Cdkl2, Arid5a, Ppp1r12c, Yes1, Lrrc41,
Ubash3b, Sh3pxd2b, Zfp830, Poln, Rnf157, Clk1, Gm10401, Sinhcaf, Sh3bp5, Fgf2, Tlcd2, Vamp5, E2f1, Cln5, Mtg2, Ndufaf2, Slx9, Zbtb38, Lmna, Ppan, Cops9, Guf1, Zzz3, Acad11, Espn,
Mios, Lyrm9, Rnf144b, Dagla, Rab14, Tcf24, Mettl23, Irf2, Steap1, Selenov, Marchf4, Top3b, Fads2, Sp3, Igf2bp2, Sptbn1, Msl1, Bola1, Spc24, Gjc1, Txndc17, H3-3a, Slco4a1, Dysf, Ndrg1,
Krtap4-25, Tmem271rt, S100a10, Ddx18, Dync1i2, Usp35, Hspe1, Sema6b, Foxk2, Jkamp, Ppp2r3d, Cd47, Tmem240, Tmem184c, Tmem94, Trim3, Senp8, Rhebl1, Uqcrc1, Atp4a, Nkx2-1, Man2c1, Ehd1, Rbbp6, Snx21,
Dpy30, Glyr1, Pcyox1l, Gmds, Fam133b, Arhgef1, Atp6v0a4, Vmn2r69, Sfi1, Prickle4, Zfp449, Amer3, Abi3, Ddx27, Tbc1d31, Nans, P4ha1, Nkx1-2, Ipo4, Rrn3, Tbc1d14, Ttc34, Akap7, Rnasel, Flywch2,
Fam120c, Bltp3a, Tsen34, D16Ertd472e, Slc6a5, Pms2, Commd1, Prrg1, Cdkn2aip, Slc25a14, Krtap4-24, Liat1, Ahsa2, Niban3, Otub1, Aff1, Tmem243, Zfp512b, Plcl1, Prcd, Ccser2, Taf7l2, Sox15, Tmem234, Tshz2,
Creld2, Atosa, Rab8b, Cntnap1, Phc3, Grsf1, Sc5d, Zswim6, Lrig3, Ifngr1, Dnajc27, Nelfb, Rps3, Ncstn, Ly6k, Apoc4, Bdh1, Srsf3, Slc39a5, Dohh, Glis2, Zfp786, Svop, Col19a1, Cuedc2,
Brme1, Ccnyl1, Ccdc146, Cdon, Pld3, Snx22, Bmi1, Hexa, Plekhg5, Get4, Ttc3, Josd1, Bckdk, Tbc1d17, Camk1, Pak4, Ak8, Dido1, Tmem80, Otx1, Arpc1a, Ola1, Nat8f1, Slc38a11, Tmem154,
Cct4, Tmcc3, St8sia5, Ccar2, Amz1, Sema3f, Ccn4, Lsm1, Cdca2, Snrnp40, Kansl1, Dpcd, Sack1f, Msh4, Als2cl, Stk33, Pdgfa, Nfat5, Thsd1, Sulf2, Uaca, Ca9, Sdcbp, Tti1, Cptp,
Nr2c2, Eif2b5, St6galnac6, Ccn1, Chkb, Ccng1, Sfmbt1, Krit1, Rdh14, Ccdc107, Dact1, Thsd7b, Meis3, Amdhd2, Fbxl8, Wdr72, Vgll3, Rbbp5, Bin2, Atp13a2, Msl2, Gosr2, Polr2m, Ap3m2, Gps2,
Nap1l3, Mrps25, Acvr1c, Rps18, Prss32, Cypt3, Snx11, U2surp, Cbln1, Spsb2, Tmem82, Rnf130, Vps26b, Tmem222, Phf8, Apaf1, Champ1, Kcnh8, Cryzl1, Slc25a38, Mau2, Camta2, Epb41l5, Fank1, Kif11,
Zcchc3, Irf3, Leng8, Kpna7, Endog, Ralgapa1, Uckl1, Sugp1, Zfp37, Ccz1, Gm20708, Zswim7, Map3k7cl, Syngr1, Vps37d, Synj2, Myo15a, Ogfr, Sparc, Sema3d, Dnaaf19, Cnpy4, Rab40b, Atpsckmt, Purb,
Pfdn4, Rsbn1l, Jmjd1c, Cited2, Ttc9, Rpp25, Tnfsf12, Pde7b, Drgx, Fggy, Nlgn2, Lrpap1, Nipsnap2, Hnrnpr, Srgap3, Gm21992, Zc3hav1, Tatdn3, Slc10a4-ps, Gm21981, Snx27, Mrps30, Dnai1, Sv2b, Cdca4,
Gbf1, Anks1, Hspg2, Naga, Tdrkh, Tzmp1, Abhd5, Ccnh, Abcb4, Minpp1, Fam53b, Ppig, Ift54, Rgs9bp, Trim41, Acsl4, Rasgrp2, Smarcb1, Gm10718, Slc22a23, Rbsn, Ddx47, Ptpn21, Morc2a, Rbm3,
Ppp1r13l, Nln, Park7, Kpna4, Flii, Fam229b, Cfap36, Zfp182, Poll, Ppp1r21, Rock1, Rbpms, Ccnj, Znhit6, Ubc, Cd79b, Rhobtb2, Cdc20b, Ckap4, Gnl3, Ptchd1as, Pcna, Fkbp6, Nrn1l, Hlf,
Lypd6b, Bccip, Pomgnt2, Il18bp, Fam78a, Snrnp25, Slc2a3, Pnkd, Thrap3, Cog4, Lrmda, Sort1, Plpp3, Ap1m1, Cotl1, Arl8b, Ammecr1, Adam11, Slc16a5, Foxi3, Cab39l, Atad1, Ncoa2, Galnt4, Wfdc17,
Map4, Ntaq1, Tcf15, Ppic, Tfcp2l1, Dennd11, Plxnb1, Polr2c, Gtpbp6, Apc, Pabpc1l, Trappc2, St3gal2, Tdrd3, Mrpl20, Atg10, Orai1, Nxf1, Csdc2, Fam107b, Gabra2, Snx15, Sstr5, Mamstr, Zscan21,
Pelo, Supt3, Foxred1, Nr2f6, Nacc2, Vps53, Disc1, D930048N14Rik, Snx19, Pdxp, Ptchd4, Ppp1r3c, Tspan15, Map7, Rims4, Gtf2ird2, Tvp23a, Eral1, Galnt9, Lacc1, L3hypdh, Edem3, Prrt4, Smim14, Zbed4,
Mrpl3, Zfp213, Rab34, Cald1, G6pc3, Akr1c19, Wdr76, Col4a1, Plekhj1, Ric8b, Mrps24, Ulk3, Zpr1, Adar, Grip1, Rasl12, Brd9, Tiprl, Samd4, Rab29, Lyplal1, 2210016L21Rik, Tsen15, Frmd4b, Prkcb,
Polh, Selp, Chd1, Igfbp4, Cdiptos, Apobec1, Atxn7, Bcl7b, Mesd, Nfs1, Mdga2, Pcmt1, Mettl13, Ckb, Slc30a5, Galnt6, Dnttip1, Pfdn5, Grem2, Oxsr1, Zbtb35, Phlpp2, Eif1b, Chpf, Actn3,
Ocstamp, Srrm2, Catip, Hsf5, Chst10, Rnf138, Cacna2d1, Elac2, Tfam, Lypla2, Dtnb, Nup58, Rimkla, Mob2, L3mbtl4, BC034090, Larp1b, Snapc1, Tubb3, Madd, Ace, CN725425, Leprot, Lsm3, Cnot6,
Sez6l2, Comt, Atp5f1d, Swap70, Ube2d3, Samtor, Nrsn1, Pag1, Lbr, Dmpk, Slc39a11, Tbc1d9b, Kif1c, Nt5c2, Prss42, Kif7, Gnb1, Thap1, Arhgap21, Tram1, Evi5, Cflar, Fst, Zcchc18, Klf10,
Polr3f, Dclre1b, Trrap, Dnajb3, Ppp1r10, Tmem65, Epb41, Mrm3, Gnb2, Pradc1, Rpl35a, Lyrm2, Vegfc, Fam20b, Mtor, Tpgs2, Rps19, Tomm22, Vldlr, Kif15, Acot13, Mapk8ip2, Rnft2, Atxn2, Ubfd1,
Cab39, Cox10, Rheb, Fbxw4, Peg10, Carinh, Llgl2, Smoc1, Ttll5, Mob1a, Ano2, Lrrc61, Phf21b, Ndel1, Coro6, Ppil6, Taf11, Mrpl47, Podn, Pank1, Mrpl48, U2af1l4, Zfat, Pgp, Tro,
Abtb3, Dlst, Ly75, Clasrp, Zfpm1, Zc3h18, Zfyve9, Usp36, Trim44, Ly6h, Tnfrsf22, Mtnap1, Sptlc2, Ints3, Ttc21a, Abcd2, Tomm7, Kcnip4, Stx11, Atp6v0a1, Cant1, Aamdc, Ulk4, Tagln2, Phf7,
Adh5, Cd9, Plin4, Tmed9, Sacm1l, Orc4, Cryab, Mocs1, Kiaa0100, Prm2, Tmem242, Dennd1b, Cntrob, Prdm9, Wdr37, Slc44a4, Ube2d1, Ppp3ca, Eif4g3, Cdkl1, Fam120a, Stard3nl, Trappc5, Rbm12, Wdr89,
Fndc1, Meikin, Rpl18a, Fkbp1a, Rwdd2b, Tmem47, Hhatl, Ostf1, Zbed3, Psmc5, Slc35b2, Adpgk, Kmt2b, Creld1, Lxn, Dnah7c, Cct6b, Rps6ka2, Mindy3, Wdr5, Ccne1, Dclre1a, Faah, Rnf214, Cx3cl1,
Slc25a33, Atf7ip2, Pigp, Optn, Efhd2, Pitx3, Dnaja3, Gm10644, Ebpl, Fbxl16, Gcnt4, Prxl2c, Emilin1, Ccng2, Gtsf1, Rfesd, Epas1, Zzef1, Furin, Rab4b, Olig2, Uxs1, Srp14, Spns2, Sem1,
Jak2, Btbd3, Il15ra, Pwwp3a, Ccdc40, Mars1, Nubp1, Skp1, Arl16, Noa1, Pitpnm3, Or4c112, Ptp4a2, Rnps1, Cul7, Tsg101, Zfp800, Psd3, Btbd2, Ormdl1, Foxj3, Scfd1, Bcl7a, Strn3, Gcn1,
Phf2, Rnf128, Eif3d, Tusc2, Rb1, Rcor1, Dbr1, Mogs, Hnrnph3, Rasgrf2, Nrf1, Gnpnat1, Actl6b, Papss1, Mcfd2, Hhat, Akt1, Coa5, Ddx11, Ranbp3, Ttll8, Edaradd, Slc35e1, Capn3, Arhgap36,
Pdrg1, Tmbim6, Lrrfip2, Prkcsh, Cops3, Mylk, Ndufa3, Arfip2, Zfp248, Gart, Polr2l, Sds, Mbd4, H60b, 9530068E07Rik, Ankrd12, Gkap1, Rnf17, Ak3, Lpar1, Ecd, Rusc2, Desi2, Agk, Cldn12,
Llph, Zfp101, Eomes, Kdm7a, Slc4a3, Esrrg, Cracr2b, Spmip8, Rida, Cdca7, Snx17, Slc5a10, Prim2, Orc3, Hsp90ab1, Def8, Cops6, Ripply2, Zfp853, Klf14, Rrm2b, Ephx4, Zfp319, Pds5a, Pde4d,
Git1, Mmp15, Cyb561a3, Acan, Crybg1, Dpp9, Uggt1, Mdh2, Elovl7, Eogt, Gpam, Tmem131, Ppp1r35, Aldh7a1, Cox15, Jag2, Gfpt1, Eif2b1, Eme2, Tmem45a, Rbbp4, Whamm, Kif1a, Smarcd3, Scly,
Frmd6, Susd4, Uck1, Tmed7, Zfp148, Cept1, Slc1a2, 1110004F10Rik, Sfrp1, Klf15, Rgs10, Smdt1, Gtf2h3, Dcaf6, Arhgef16, Fgf20, Srsf1, Slc29a3, Zfp518a, Ptprj, Pidd1, Erlin2, Dbh, Fbrsl1, Amdhd1,
Mrpl18, A4galt, Dnah6, Polr3e, Pabpc1, Trmt10c, Abraxas1, Hoxd3, Wnk2, Cep63, Cdc25a, A930033H14Rik, Col7a1, Arl6ip6, Senp1, Map2k2, Slc47a1, Foxp3, Cad, Mtnr1b, Atg3, Lhfpl5, Gsdme, Tln1, Acy1,
Efcab9, Ncbp2as2, Armc2, Rbm42, Zbtb18, Elmo1, Rnf123, Pcdh9, Eno1, Sdc4, Galnt10, Ggps1, Frs3, Phb1, Plpp1, Morf4l2, Zfp791, Fhl2, Iscu, Nf1, Nr3c2, Tgtp1, Pdk4, Dis3, Sos2,
Ntpcr, Sertm1, Pbx4, Cnppd1, Map2, Zdhhc9, Clcn7, Myl9, Limk1, Slain2, Atp5mc3, Thbs1, Afap1, Fbxo7, Mkrn1, Ssu2, Prr5, Necab3, Ddx46, Dmrt1, Cul4a, Epha3, Pdlim2, Ttyh2, Flnc,
Aplp2, Hrob, Nipal1, Bcl10, Calm3, Gjb4, Airim, Tekt2, Hcfc1, Usp19, Nae1, Marcks, Dbt, Mst1r, Mrps26, Nek9, Sec16a, Zfp687, Cdkn2c, Sp1, Smpd2, Nlgn3, Parva, Tnfrsf13c, Kbtbd4,
Flywch1, Spaca4, Tab3, Abr, Abca14, Sbno2, Qser1, Gaa, Gm5113, Cd24a, Zfp982, Tmem50a, Ttc14, Mvb12a, Wwp1, Ctbs, Tfe3, Eif3l, Utp15, Tpd52, Rab11fip2, Eef1akmt4, Ccdc172, Tmx4, Rap1b,
Fig4, Fchsd2, Spag1, Mat2b, E2f6, Lrwd1, Slc17a7, Map2k4, Cyth1, Flrt3, Elavl2, Lrrcc1, Gigyf1, Hey2, Baiap3, Hyal2, Vps26c, Adamts3, Sgo1, Chd4, Stpg2, Gcgr, Gm7008, Htr4, Kdm5c,
Plxnb2, Gxylt2, Zkscan6, Odf2, Ccdc89, Sbf1, Sult4a1, Thada, Vim, Pals1, Slc6a7, Opa1, Nol12, Tuba4a, Lin9, Ccdc50, Pkig, Mbd5, Wdfy3, Rhbg, Xpnpep3, Syne2, Lsr, Pole4, Sec24a,
Cav1, Ss18l1, Psma7, Patl1, Ube2v1, Tgm2, Taco1, Ireb2, Git2, F3, Supt6, Ing1, Chsy1, Utp23, Ank1, Rps17, Gpx4, Obi1, Mapt, Ears2, Fsd1, Adap2, Hnrnpa0, Plppr4, Focad,
Taf7l, Msx1, Yod1, Maml3, Rcan3, Armcx2, Zfp711, Katnbl1, Slc72a1, Clk3, Ano4, Nell2, Anks3, Morn4, Pdcd10, Clip1, Duxf4, Arpc3, Entpd7, Gm266, Slc8a3, Ncdn, Sntb1, Pthlh, Jakmip1,
Ranbp6, Dpysl2, Pdia5, Porcn, Ubxn2b, Lig4, Upf1, Med28, Knop1, Bcan, Tob2, Galns, Wipf1, Plcd1, Nfkbib, Sgsh, Pmp22, Fgfr3, Zfand3, Cntrl, Samd10, Prss36, Cdr2l, Rpl31, 1700001O22Rik,
Gm11627, Defb22, Cul9, Slc35d2, Paics, Slx1b, A830005F24Rik, 6430548M08Rik, Snap25, Spc25, Rtraf, Usp33, Tm4sf5, Tctn3, Adnp, Spryd7, Ythdc1, Fnip2, Lhx4, Sqstm1, Tdrd12, Zhx1, Fabp5, Igf2r, Hnrnpl,
Gpatch8, Bms1, Zfp637, Kdm1b, Arhgef18, Dda1, Ap2a1, Trhde, Jcad, Stk10, Thap11, Ctso, Vma12, Gata3os, Rasl11b, Mtx1, Synpo2, Amotl2, Jhy, Tmem170b, Nckipsd, Atl2, Ifitm10, Dcun1d3, Tbx18,
C2, Akain1, Supt20, Galnt3, Dcaf10, Pet117, Zfp516, Asb1, Phlda3, Slf1, Sppl3, Ripk1, Agrp, Cox6c, Fam184a, Trak2, Ntsr1, Psmd11, Mapk1ip1, Mcc, Sumf2, Hmg20a, Atp8b2, H2ac12, Mthfr,
Rgs16, Slc35a3, Kmt5c, Ttc33, Ypel2, Pik3r2, Sowahc, Ipcef1, Cyp20a1, Nsun5, Smim41, Dync1li2, Lasp1, Edrf1, 2700049A03Rik, Or5h26, Bmp8b, Nod1, Saxo2, Sptbn4, Washc1, Smim10l1, Lsm12, Cnot8, Gsn,
Serf1, Far2, Tada2a, Gm29394, Psme3, Ccdc134, Ice2, Ddx24, Upf3a, Yipf6, Wsb2, Nsmce1, Prdx3, Rfng, Gmnn, Ranbp2, Dna2, Rplp2, Best3, AW554918, Spata18, Ocrl, Il12a, Xndc1, Afdn,
Fscn1, Exoc7, Tmeff1, Nfrkb, Amd1, Cntnap2, Sfrp5, Magt1, Hmgn3, Atp2a3, Mcoln1, H1f0, Map3k1, Fnbp1, Pi4kb, Hoxa3, Stx18, Ndc80, Plekhb1, Prdx2, Plpp6, Mtfr2, Vav2, Kremen1, Lmtk2,
Rhcg, Cpped1, Rpe, Coil, Tacc1, Lrch3, Xpot, Fnbp4, Cyren, Copg1, Trp53, Zbtb8b, Pmm2, Slc4a1ap, Lrrc59, Pls1, Snap29, Tdrd6, Dusp15, Prkch, Sltm, Slc26a11, Atpaf1, Abca17, Hif1a

Transcription factor: Lmnb1 (lamin B1)
